Transcription factor: Gfi1b (growth factor independent 1B)
Species: Mus musculus
Database: UniBind robust binding sites
Method: ChIP-seq peaks with a well-placed motif match, within 1000 bases of a transcription start site; from most of the collection's experiments

Genes with a site, most supported first (2109):
Terf1, Rdh10, Rpl7, Eloc, D030040B21Rik, Adgrb3, Arid5a, Tmem131, Rev1, ENSMUSG00000103531, Raph1, Atic, Asic4, Gm15369, Macir, Gm53038, Clasp1, Camsap2, Zbtb41, Rgs2, Colgalt2, Tor3a, Prrc2c, Kifap3, Mpzl1,
Bpnt1, Esrrg, Myct1, Utrn, Med23, Qrsl1, Rtn4ip1, Tbc1d32, Gcc2, Sgpl1, Arid5b, Adat3, Scamp4, Sgta, ENSMUSG00000112110, Zfp938, Appl2, Tcp11l2, Gas2l3, Mrpl42, Poc1b, Rnf185, 8430429K09Rik, Ddx56, Xpo1,
Rel, Mrnip, Rufy1, Ube2b, Gm12204, Rapgef6, Cdc42se2, Hint1, Gm2a, Shmt1, Aldh3a2, Trpv2, Mir22hg, Ywhae, Fam222b, Ift20, Tnfaip1, Tmem97, Nme2, Ankrd40, Abi3, Gngt2, Sp2, Gm22059, Cntnap1,
Ccr10, Dhx8, Map3k3, Limd2, ENSMUSG00000075480, Grb2, Prpsap1, Cbx8, Endov, A930037H05Rik, ENSMUSG00000043993, Arhgdia, ENSMUSG00000102881, Pomc, Wdcp, Mycn, Gm49326, Hbp1, Fkbp3, Mis18bp1, Arid4a, 3110056K07Rik, Ppm1a, Trmt5, Slc38a6,
Irf2bpl, Gtf2a1, Zc3h14, Gm10433, Gm48296, Slc24a4, Gm16339, Lgmn, Cdc42bpb, Brf1, Zfp386, Rala, ENSMUSG00000113528, Zscan26, Abt1, H3c6, Hfe, Sox4, Pak1ip1, A730081D07Rik, Nfil3, Grk6, ENSMUSG00000076246, Zfp935, Gm17039,
Gm28044, Zfp953, Trip13, Brd9, Gm47467, Rfesd, Zfyve16, Poc5, Dimt1, Gm15326, Zfp503, Il17rd, Stab1, Pip4p1, Pinx1, Bnip3l, Gpalpp1, Nufip1, Trio, Laptm4b, Zfp706, Gm26766, Pvt1, ENSMUSG00000098998, Ptk2,
Gm49066, ENSMUSG00000100880, Kifc2, Zftraf1, Myh9, Ccdc134, Smdt1, Naga, ENSMUSG00000092978, Lmbr1l, Tuba1b, ENSMUSG00000116223, Crebbp, Nagpa, ENSMUSG00000087168, Hapstr1, Top3b, Ypel1, Lpp, Hes1, Atp13a3, Fyttd1, Rubcn, Iqcg, Rpl35a,
Zfp148, 1700007L15Rik, Itgb5, Itsn1, Cryzl1, Zbtb21, Tmem242, Tulp4, Fam120b, Lix1, Kctd5, Capn15, 1700022N22Rik, Fam234a, ENSMUSG00000118107, Cd2ap, Hsp90ab1, Gm25008, Ccnd3, Mpnd, Sh3gl1, Vapa, Lbh, Yipf4, Map4k3,
ENSMUSG00000054957, Foxn2, Crem, Taf4b, ENSMUSG00000117530, Sting1, Yipf5, Nedd4l, ENSMUSG00000114210, Gm37643, Spire1, Cep192, 4930549G23Rik, Rab27b, Mbd2, Smad4, Elac1, Nfatc1, Sac3d1, Polr2g, Gm50345, Slc15a3, ENSMUSG00000118027, Zfp91, Lpxn,
Gm44505, 1110059E24Rik, Abhd17b, Cstf2t, Asah2, Pank1, Hhex, Cep55, ENSMUSG00000069554, Pgam1, Hps1, Oga, Stn1, Add3, Gm13175, Egfl7, Gfi1b, Sptan1, Sh2d3c, Cntrl, Acvr2a, Acvr1, Upp2, Ttc21b, Itprid2,
Ddb2, Dgkz, Cstf3, Vps18, Ctdspl2, Mageb3, Spg11, Stard7, ENSMUSG00000103957, Rassf2, Xrn2, 3300002I08Rik, Fkbp1a, H13, Trp53inp2, Rab5if, 5430405H02Rik, Ube2c, ENSMUSG00000086453, Snai1, Ppdpf, Rgs19, Hltf, Zmat3, 1700113A16Rik,
Pygo2, Pogz, Rprd2, Gdap2, Wdr3, Csde1, Lrif1, Taf13, Wdr47, Extl2, Slc30a7, Alg14, Dnttip2, Usp53, Odf2l, Lrriq3, Fpgt, Sigmar1, Dnajb5, Tln1, Creb3, E130308A19Rik, Pole3, 4933430I17Rik, Tle1,
C630043F03Rik, Elavl2, Mysm1, ENSMUSG00000086251, Oma1, Cc2d1b, Gm12743, Txndc12, Stil, Ccdc17, C530005A16Rik, Prdx1, Mutyh, Toe1, Hivep3, Psmb2, Epb41, ENSMUSG00000084869, Ptafr, Id3, Zbtb48, Prkcz, Cyp51, Gtpbp10, Tmem243,
Nos3, Rheb, Galnt11, ENSMUSG00000054116, Gm10463, Pisd, Uvssa, Gm42965, Nsd2, Sh3tc1, Fryl, Utp3, Mob1b, Sec31a, Lrrc8d, Gfi1, Tmem175, Gak, Gm9936, Fbxo21, Spring1, Rnft2, Atxn2, Mphosph9, Mtrfr,
Tbl2, Cux1, Ints1, Usp42, Tecpr1, Gm43267, Smurf1, Hmgb1, Rfc3, Ing3, Snd1, Ahcyl2, Mir182, Ssbp1, Malsu1, Znrf2, Kbtbd2, ENSMUSG00000108080, Tex261, Nagk, Zfp638, Arl6ip5, Hnrnpf, Tigar, Smim10l1,
Lrp6, Arhgdib, Tfpt, Prpf31, Tsen34, Mboat7, Ccdc9, Gm29442, Irf2bp1, Nkpd1, Pvr, ENSMUSG00000090075, Pak4, Samd4b, Hnrnpl, Gm44702, Zfp383, Pop4, Gm28453, Zfp175, Gm44818, Gtf2h1, Hps5, Atp10a, Gm36633,
1700011C11Rik, Gm44851, Mex3b, Eed, E230029C05Rik, Gm44860, Rab30, ENSMUSG00000074024, Ints4, Tsku, Thap12, P2ry6, Ctr9, Arl6ip1, Gm45847, Gm45846, Ppp4c, Zfp771, Zfp764, Orai3, Prss36, Sec23ip, Gm44672, Plekha1, ENSMUSG00000086108,
Chid1, Mrgpre, Cars2, Erich1, ENSMUSG00000074461, Letm2, ENSMUSG00000043794, Ash2l, Snord13, Slc25a4, Csgalnact1, Gm10033, Ssbp4, Gm45546, Mvb12a, Smim7, Large1, ENSMUSG00000097174, Asf1b, Gm10644, Aktip, Irx3, ENSMUSG00000046413, Sntb2, Nob1,
Hydin, Zfp1, Bcar1, Zdhhc7, A130014A01Rik, Sesn3, Cwc15, Kdm4d, Chordc1, Zfp846, Mrpl4, Carm1, Ccdc159, Tmem205, Prdm10, 4930517E14Rik, Hyls1, Pate2, Slc37a2, Gm48081, Ift46, Zbtb16, Poglut3, Hmg20a, Peak1,
Pkm, Kif23, Spg21, Pclaf, Rfx7, 4930509E16Rik, Arpp19, 4930554C24Rik, Rwdd2a, Pgm3, Ppp2r3a, Parp3, Rrp9, Map4, Acvr2b, Hdac6, Kdm6a, Ndufb11, Rbm10, Firre, Mbnl3, Snx12, Diaph2, Rbbp7, Sox17,
Gm37587, Tcf24, Eya1, Ly96, Gm36949, Fam135a, Gm37580, Imp4, Vma22, Fam168b, Neurl3, Cnnm3, Actr1b, Vwa3b, Inpp4a, Rpl31, Map4k4, Tpp2, Ercc5, Wdr75, Gm31812, Stat1, Coq10b, ENSMUSG00000103030, Klf7,
Fzd5, ENSMUSG00000102140, Idh1, Unc80, Rpe, Ikzf2, Xrcc5, Igfbp2, Plcd4, Ankzf1, Atg9a, Dner, Mir5126, Slc16a14, Itm2c, Usp40, Arl4c, Gm38277, Scly, Per2, Ankmy1, Pask, Ppp1r7, Farp2, Thap4,
Atg4b, Cntnap5a, Gm17916, Rnu4atac, ENSMUSG00000107722, Mgat5, Tmem163, Gm28857, Slc41a1, Elk4, Tmcc2, ENSMUSG00000096712, Ddx59, 9230116N13Rik, Nek7, Gm15479, Mr1, Qsox1, Cenpl, Dars2, Klhl20, Mir199a-2, Dnm3os, Gorab, ENSMUSG00000102363,
Gm37856, Pbx1, Uap1, Gm37748, Alyref2, ENSMUSG00000091993, ENSMUSG00000094668, Gm37450, Tagln2, Sccpdh, Parp1, Lbr, Dusp10, 1700056E22Rik, Gm37223, Gm37800, Spata17, Gpatch2, Flvcr1, Gm38161, Gm37432, ENSMUSG00000094131, Sertad4, Traf3ip3, A330023F24Rik,
Gm16897, Plekhg1, Ccdc170, Fbxo5, Ulbp1, Plagl1, Phactr2, Nhsl1, Ifngr1, Epb41l2, Echdc1, ENSMUSG00000110830, Rspo3, Gm48159, Tpd52l1, Rwdd1, Gm48045, Calhm5, Dse, Frk, ENSMUSG00000097742, Traf3ip2, Gm16364, Rev3l, Traf3ip2os1,
Mical1, Cd164, Cep57l1, Sesn1, Nr2e1, Ostm1, Cd24a, Lin28b, Mcm9, Lims1, Ranbp2, Ccdc138, Septin10, Sowahc, ENSMUSG00000112592, Lrrc20, Tspan15, Vps26a, Ccar1, Rufy2, Zwint, Bsg, Dot1l, Timm13, Lmnb2,
Slc39a3, Hmg20b, Dohh, Gm16104, Cry1, Gm48461, Gm48463, Gm48464, ENSMUSG00000054027, Igf1, Actr6, Gm16155, Tmcc3, ENSMUSG00000089146, Ube2n, Lrriq1, Csrp2, Zdhhc17, Gm48851, Osbpl8, Ptprr, Kcnmb4, Kcnmb4os2, Cnot2, Gm31593,
Dyrk2, Tbk1, Mon2, Lrig3, Tspan31, A730063M14Rik, Lrp1, Rbms2, Spryd4, Ankrd52, Rps26, Lif, Nf2, Kremen1, Xbp1, Pold2, Nudcd3, A730071L15Rik, Fignl1, Plek, Cnrip1, Spred2, Cep68, Ugp2, Gm12043,
Pus10, Pex13, Ppp4r3b, ENSMUSG00000086725, Ccdc88a, Sptbn1, Gm8098, ENSMUSG00000085772, Gm12107, Pank3, Gabrb2, Ublcp1, Rack1, Trim41, Trim7, Cdk2ap1rt, Mgat4b, Ltc4s, Zfp454, Nhp2, Trappc2b, 9530068E07Rik, Shroom1, Gm74490, Sowaha,
ENSMUSG00000054450, Irf1, Gm12258, Iba57, Guk1, Nt5m, ENSMUSG00000098349, Alkbh5, Tmem11, Usp22, Gm12949, Ubb, ENSMUSG00000087120, Lrrc75a, Mmgt2, Dnah9, Gm12296, Myh3, Ctc1, Senp3, Tnfsf13os, Polr2a, Gps2, Pld2, ENSMUSG00000072768,
Slc25a11, Rnf167, Eno3, Gm12319, Kif1c, Inca1, Rpain, Nup88, Med31, 4930563E22Rik, Spns2, Myo18a, Flot2, Rab34, Sarm1, Rnf135, Rhot1, Rhbdl3, Slfn14, Taf15, Znhit3, ENSMUSG00000088184, ENSMUSG00000098943, ENSMUSG00000105025, Rnf43,
Mpo, ENSMUSG00000018378, Scpep1, Hlf, Kat7, Gm11520, Nfe2l1, Mrpl10, Lrrc46, ENSMUSG00000085586, ENSMUSG00000093004, Stac2, Erbb2, Stat5a, Atp6v0a1, Rundc1, Gm27029, Ptges3l, ENSMUSG00000064702, ENSMUSG00000065944, Arl4d, Gjc1, Mapt, Snord104, Gm22711,
ENSMUSG00000105884, Tex2, Pecam1, Polg2, Bptf, Nol11, Helz, ENSMUSG00000059706, Prkar1a, Sox9, ENSMUSG00000087259, Gprc5c, Sgsh, Slc26a11, Aatk, Foxk2, Rab40b, Qtgal, Dtnbos, Adcy3, Vsnl1, Ddx1, Gm48607, Lpin1, Slc66a3,
Cys1, Mboat2, 2900060N12Rik, Rps7, Gm20208, Atxn7l1, Gm47506, Tspan13, Bzw2, Dock4, Zfp277, Strn3, Snx6, Sec23a, Gm22973, Cdkl1, ENSMUSG00000020992, ENSMUSG00000114005, Jkamp, L3hypdh, Dhrs7, Prkch, Mthfd1, Gm47525, Akap5,
Fut8, ENSMUSG00000112150, Atp6v1d, Eif2s1, Vti1b, Rad51b, Zfyve26, Dpf3, Papln, Acot4, Dnal1, Zfp410, Gm47484, Isca2, Npc2, Prox2, Nek9, Vipas39, Spata7, Ptpn21, Gm47138, Prima1, Ddx24, Syne3, ENSMUSG00000088789,
Mir3069, Papola, Ccnk, Setd3, Gm27528, Gm266, Mark3, 2810029C07Rik, Tmem179, Tex22, ENSMUSG00000106077, ENSMUSG00000076731, ENSMUSG00000106601, ENSMUSG00000094075, ENSMUSG00000105605, Gdi2, Dip2c, Gng4, AW209491, Gli3, Inhba, Yae1d1, Gm48778, H3c11, Mir1983,
H3c4, H2ac6, ENSMUSG00000088030, ENSMUSG00000104997, Carmil1, Uqcrfs1, Dusp22, ENSMUSG00000113883, Pxdc1, Gm15908, Gm47731, Txndc5, Eef1e1, Gcnt2, ENSMUSG00000114662, Gm48570, Edn1, Rnf182, Cltb, Faf2, Rnf44, Gprin1, Rab24, B4galt7, Spock1,
Hnrnpk, Rmi1, Naa35, Gm48384, Gm3325, Ptch1, Gm53045, Zfp58, Zfp87, Gm26965, Fastkd3, Mtrr, Gm46430, Cast, Gm31219, ENSMUSG00000089827, ENSMUSG00000114554, Tmem161b, A230107N01Rik, Rasa1, Tmem167, Xrcc4, Lhfpl2, F2rl1, ENSMUSG00000113631,
Iqgap2, Ankdd1b, Gcnt4, Fcho2, Tnpo1, Plpp1, Fst, Gm47040, Parp8, Nnt, ENSMUSG00000116207, Hmgcs1, Gm48857, Nr1d2, Rtraf, Vcl, Kat6b, Samd8, Gm17105, ENSMUSG00000114288, Ccdc66, Stimate, Gm49252, Bmpr1a, Gm17110,
Ccser2, Tspan14, Fermt2, Gmfb, Ktn1, Ttc5, Rnase12, Mettl17, Chd8, Gm43766, Traj42, Traj41, Dad1, Abhd4, Oxa1l, Dhrs4, Gm16973, Pspc1, Rcbtb1, Mtmr6, Spryd7, Ints6, Wdfy2, Mir8098, Hmbox1,
Ints9, Esco2, 9930012K11Rik, Lpar6, Itm2b, Lrch1, Tpt1, Gm4285, Gtf2f2, Gm30246, Naa16, Elf1, Tbc1d4, ENSMUSG00000115548, Slitrk1, Gm31072, 1700100I10Rik, Dnajc3, Uggt2, Gm16835, ENSMUSG00000097903, Rap2a, Farp1, ENSMUSG00000085133, Card6,
Cplane1, Nipbl, Amacr, Sub1, Drosha, 6030458C11Rik, ENSMUSG00000115261, Fbxl7, ENSMUSG00000115811, Gm16137, Rims2, Csmd3, Trps1, Mir1907, Dscc1, Gm9920, Has2, Tbc1d31, Asap1, Chrac1, Dennd3, Arc, Top1mt, Naprt, ENSMUSG00000115332,
Plec, Smpd5, Zfp647, 1110038F14Rik, Mfng, Gga1, Triobp, Rpl3, ENSMUSG00000105167, Tnrc6b, Gm49476, Xrcc6, Desi1, Cenpm, Ndufa6, Tspo, ENSMUSG00000089680, Brd1, Creld2, Alg12, Trabd, 1810021B22Rik, Arsa, Lrrk2, 4833422M21Rik,
Pced1b, Rapgef3, Bcdin3d, Aqp2, Cers5, I730030J21Rik, Gm16031, Mir6962, Aaas, Gm36246, Mir688, Zfp263, Glis2, Cdip1, Rogdi, Emp2, Snn, Txndc11, Snx29, Shisa9, Snai2, Cebpd, Gm18334, Ppm1f, Zdhhc8,
Ranbp1, Trmt2a, Arvcf, B3gnt5, Etv5, St6gal1, Cldn1, Ccdc50, Mb21d2, Lsg1, Senp5, Ubxn7, Sema5b, Parp9, Dtx3l, Lrrc58, Cfap91, Igsf11, Ccdc191, Qtrt2, Ccdc80, Phldb2, Plcxd2, Nectin3, St3gal6,
Crybg3, Mrpl39, Tiam1, Gm49704, Hmgn1, Fam3b, Mx2, Gm49797, Serac1, Gtf2h5, 6530411M01Rik, Slc22a1, Wtap, Tcte2, Gm49936, Rgmb, Zfp960, Gm5165, Riok2, Gm53028, Lnpep, Zfp54, Zfp53, Gm50433, Zfp229,
Zfp946, E4f1, Mrps34, Eme2, Ift140, Cramp1, Antkmt, Mettl26, Decr2, Itpr3, ENSMUSG00000002250, Kctd20, Gm26885, Gm36199, Hsf2bp, Rrp1b, Rasal3, Cyp4f41-ps, Zfp472, Zfp952, Pram1, Pfdn6, Wdr46, Brd2, Gm50336,
Lsm2, ENSMUSG00000073415, Msh5, Ddah2, Prrc2a, Gm17705, Cchcr1, Tcf19, Nrm, Trim26, Ppp1r11, Polr1has, Polr1h, Rcan2, Clic5, Runx2, ENSMUSG00000073394, Nfkbie, Ptk7, Satb1, St6gal2, Zfp119a, Zfp119b, Mydgf, Dpp9,
Plin3, ENSMUSG00000073374, ENSMUSG00000117053, Gm20703, Tgif1, Lpin2, Birc6, Ltbp1, Prkd3, Thumpd2, Eml4, Dync2li1, Gm49969, ENSMUSG00000117486, Wac, ENSMUSG00000117505, Zfp521, Ss18, Rnf138, Tpgs2, AW554918, Map3k2, ENSMUSG00000097413, Nrep, Gm10549,
Egr1, Snhg4, Cxxc5, Nrg2, Gm10544, Pcdhga3, Pcdhga4, BC037039, ENSMUSG00000085289, Trim36, ENSMUSG00000103616, Tnfaip8, Zfp608, Gm4221, Lmnb1, Megf10, ENSMUSG00000097324, Gm50352, Cidea, B430212C06Rik, Mex3c, Acaa2, ENSMUSG00000088689, Gm23119, BC031181,
Gm50313, Smad7, Gm20544, Zfp516, Zfp407, Socs6, Cd226, Gm45871, Mrpl21, Ighmbp2, Kmt5b, Aldh3b1, Ndufv1, Rhod, A930001C03Rik, Snx32, Dpf2, Gm42067, Ppp2r5b, Gm50198, Map4k2, Rps6ka4, Spindoc, ENSMUSG00000099923, Stx5a,
Tex54, Patl1, Gm45116, Gda, Tjp2, Smarca2, Rfx3, Plpp6, Spata6l, Rnls, Lipa, Ppp1r3c, Tnks2, Marchf5, Cpeb3, Gm38345, Exoc6, Pdlim1, Gm27042, Hoga1, Pi4k2a, Sfrp5, Crtac1, Got1, Slc25a28,
BC037704, Armh3, 4930505N22Rik, Gm24610, Cnnm2, Sh3pxd2a, Cfap58, Smndc1, ENSMUSG00000117768, Shoc2, Bbip1, Tcf7l2, Tdrd1, Fhip2a, B230217O12Rik, Rab11fip2, ENSMUSG00000091378, Nmt2, Gm22005, Prpf18, Camk1d, Upf2, Gata3, Gm37520, Ankrd16,
Fbh1, Mindy3, Vim, 4921504E06Rik, Pdss1, ENSMUSG00000069136, Acbd5, Ehmt1, Sec16a, Sardh, Gm25541, Gm13421, Ptpa, Swi5, Rabepk, Rab14, Glt6d2, Ggta1, Rabgap1, Zbtb26, Zbtb6, Rpl35, ENSMUSG00000098320, Rnd3, Rif1,
Stam2, Pkp4, Ccdc148, Baz2b, ENSMUSG00000086603, Cobll1, ENSMUSG00000086881, Mettl5, ENSMUSG00000085735, Ubr3, Gm13632, Pdk1, Hoxd9, Gm28793, Nfe2l2, E030042O20Rik, Fkbp7, Frzb, Dusp19, Zc3h15, Selenoh, Arhgap1, Zfp408, ENSMUSG00000085976, Hsd17b12,
Iftap, Prr5l, Gm13996, Elp4, Immp1l, Dnajc24, ENSMUSG00000074981, Arhgap11a, Gjd2, Gjd2os, ENSMUSG00000099470, Spred1, Ankrd63, Chp1, Exd1, Ltk, Mga, Zfp106, Stard9, Cdan1, Serf2, Frmd5, Ctxn2, Fbn1, ENSMUSG00000053615,
Trpm7, Sppl2a, Ap4e1, Ncaph, Nphp1, Bub1, Zc3h6, Gm10762, Ttl, ENSMUSG00000087151, Stk35, Gm36967, Dstn, Zfp133-ps, Rbbp9, Naa20, A930019D19Rik, Zfp1001, Defb25, 1700003F12Rik, Ncoa6, Procr, Cep250, Rpn2, Mroh8,
Vstm2l, Sack1d, Zhx3, Ttpal, Dnttip1, Wfdc3, Snx21, Zswim1, Mmp9, Slc12a5, Cd40, Zmynd8, Gm20431, Peds1, ENSMUSG00000087442, Slco4a1, Gmeb2, ENSMUSG00000082766, Ect2, 1700125G22Rik, Fndc3b, Zfp639, Sox2ot, Bbs7, Pcdh18,
4930577N17Rik, Gm38334, Gm10728, Gm37170, Frem2, Supt20, Pfn2, Plch1, Slc33a1, Tiparp, 4931440P22Rik, Mlf1, Gm22073, Gria2, Tmem131l, ENSMUSG00000074513, Sh3d19, Kirrel1, Arhgef11, ENSMUSG00000093230, Clk2, Atp8b2, Hax1, Gm19710, Creb3l4,
Gm37752, Cgn, ENSMUSG00000085956, Arnt, ENSMUSG00000095701, ENSMUSG00000097041, ENSMUSG00000087610, Notch2, Sike1, Syt6, Olfml3, Gm10964, Rhoc, Cttnbp2nl, ENSMUSG00000074344, Cimap3, ENSMUSG00000106093, Kcna2, Csf1, Rnpc3, S1pr1, Gm9889, Dph5, A930005H10Rik, Dbt,
Abcd3, Prss12, ENSMUSG00000105784, Camk2d, Alpk1, Sec24b, Hadh, Ube2d3, 4930539J05Rik, Gbp2, Kyat3, Sh3glb1, Ccn1, ENSMUSG00000097183, Cryz, Tyw3, Clvs1, Virma, Rad54b, Gem, Runx1t1, Otud6b, Ripk2, Cpne3, ENSMUSG00000087049,
C9orf72, ENSMUSG00000084828, Aptx, Ube2r2, ENSMUSG00000085351, ENSMUSG00000092675, Aldh1b1, Tex10, Slc44a1, Klf4, Tmem245, Ptbp3, Zfp37, Bspry, Trim32, Rasef, ENSMUSG00000085034, Nfib, Zdhhc21, Psip1, Mtap, Ift74, Nfia, Itgb3bp, Gm12702,
Cachd1, Mier1, Dnai4, Acot11, Glis1, ENSMUSG00000092723, Lrp8, Lrp8os3, Czib, Scp2, Osbpl9, Cdkn2c, Faf1, Bend5, Nasp, ENSMUSG00000094405, ENSMUSG00000096280, Svbp, Foxj3, Cap1, Trit1, Mycbp, Dnali1, Snip1, 5730409E04Rik,
Zmym1, Zbtb8a, Srsf4, Phactr4, Fam76a, Ahdc1, Rps6ka1, Dhdds, Stmn1, ENSMUSG00000092812, Srsf10, Fuca1, ENSMUSG00000101493, Hspg2, Sdhb, Crocc, Casp9, Dffa, Pgd, Lzic, Nmnat1, Vamp3, Plekhg5, A430005L14Rik, Gnb1,
Slc35e2, Atad3a, Mrpl20, Fzd1, Cacna2d1, ENSMUSG00000096936, ENSMUSG00000105987, Snhg26, ENSMUSG00000095205, Klhl7, Agap3, Lmbr1, ENSMUSG00000097561, Slc5a6, Atraid, Ucn, ENSMUSG00000101678, Gtf3c2, AI839979, Yes1, Wfs1, Stx18, Zbtb49, Lyar, Gm42555,
ENSMUSG00000105020, Stim2, Pcdh7, 4932441J04Rik, Arap2, ENSMUSG00000093029, Rbm47, Gm26725, Apbb2, Kit, Clock, Gm7467, Npffr2, Cxcl1, Cdkl2, G3bp2, Shroom3, Ccng2, Lin54, ENSMUSG00000088742, Gm19620, Gpat3, ENSMUSG00000087611, Wdfy3, ENSMUSG00000106492,
Lrrc8b, Cdc7, Glmn, Rpap2, Gm43592, Rpl5, Dipk1a, Ankle2, ENSMUSG00000104970, Usp30, Alkbh2, 4930515G01Rik, ENSMUSG00000107353, Gm13842, Pebp1, ENSMUSG00000088085, P2rx7, Gm42651, Denr, Vps37b, ENSMUSG00000106261, Kmt5a, Gtf2h3, Eif2b1, Tctn2,
Ubc, Gm10382, Zfp11, Sumf2, Phkg1, Chchd2, Auts2, Por, Polr2j, Prkrip1, Epo, Gnb2, Fbxo24, Mepce, Zcwpw1, A430033K04Rik, ENSMUSG00000098690, Zfand2a, Foxk1, Rnf216, Zdhhc4, ENSMUSG00000089889, Zkscan5, Rnf6, Rpl21,
Gm25091, Rasl11a, Slc46a3, Ubl3, N4bp2l2, Rpa3, Umad1, Gm45062, Cadps2, Impdh1, Mest, Podxl, Nup205, Mtpn, Zc3hav1, 8030453O22Rik, Ndufb2, Gm16272, Fam131b, Tas2r126, Tcaf1, Pdia4, Zfp282, Igf2bp3, Snx10,
ENSMUSG00000085696, Hoxa10, Snca, Gm43906, Rmnd5a, Rnf103, Immt, Gm44771, Gm38114, Tcf7l1, Eva1a, Hk2, Mthfd2, Gm43890, Dguok, Spr, Sfxn5, Rab11fip5, Aak1, 2610306M01Rik, Antxr1, Gm44414, Sec61a1, Gm44430, Klf15,
Nr2c2, Prickle2, Lmod3, Thumpd3, Gm43868, Ogg1, Gm15492, Tada3, Arpc4, Efcab12, Mbd4, Ift122, Washc2, 9530062K07Rik, Kdm5a, Hdhd5, Rimklb, C1ra, Gapdh, Tspan9, Gm43982, Gpr19, ENSMUSG00000107567, Pyroxd1, Rassf8,
ENSMUSG00000085658, Bhlhe41, Pthlh, Etfbkmt, Resf1, Gm44877, Kmt5c, Ube2s, Clcn4, Mir5620, Trim28, Lig1, Zswim9, Dact3, 9330104G04Rik, Fosb, Nectin2, Zfp428, Cxcl17, ENSMUSG00000108415, Sertad3, ENSMUSG00000108592, Zfp60, Zfp974, Zfp780b,
Catsperg1, Zfp82, 1700020L13Rik, Wdr62, ENSMUSG00000109049, Hcst, Nfkbid, Lin37, Gpi1, Pepd, Zfp715, Mir7052, Rras, Plekha4, Ppp1r15a, Ldha, Gas2, ENSMUSG00000094150, Gm45054, Selenos, Gm45081, Gm44738, Akap13, Gm44951, Prc1,
Sec11a, Ap3b2, Fzd4, Prss23, Tmem126a, Gm44907, Ccdc90b, Ndufc2, ENSMUSG00000086477, Wnt11, Gm45188, Gdpd5, Pold3, Mrpl48, Arhgef17, Atg16l2, Hbb-bh1, Trim3, Ric3, Mical2, Rras2, Copb1, Syt17, Rexo5, Eri2,
Dctn5, Palb2, Aqp8, Rabep2, Ypel3, ENSMUSG00000055323, Mvp, Bcl7c, Mir762, Stx4a, Fus, Mir3103, Mcmbp, 2310057M21Rik, Eef1akmt2, Abraxas2, ENSMUSG00000110282, 9430038I01Rik, Tmem80, Deaf1, Taldo1, Igf2, Igf2os, Tnfrsf23, Fgf15,
ENSMUSG00000096999, Stxbp2, Coprs, Arhgef10, Gm10060, 6820431F20Rik, Tpte, Mrps31, Gm45453, Ap3m2, ENSMUSG00000054822, Ank1, Gins4, Gm45412, Tcim, Adam9, Tm2d2, Nsd3, Lsm1, Bag4, Pomk, Mak16, Gm8168, Wrn, Purg,
Ppp1r3b, Gm45469, Eri1, Trmt9b, Dlc1, Tusc3, Zdhhc2, Vps37a, Cnot7, Mtus1, Fgl1, Pcm1, Asah1, Pdlim3, Ccdc110, Ufsp2, Cfap96, Cenpu, Tenm3, ENSMUSG00000100706, Hmgb2, Clcn3, Apela, Gm45886, Ndufa13,
Yjefn3, Kxd1, Nr2f6, ENSMUSG00000110685, Zfp882, Ap1m1, F2rl3, Slc10a7, Mmaa, Inpp4b, Scoc, Zswim4, Yju2b, ENSMUSG00000118643, A230103J11Rik, Mir7070, Zfp791, Dnaja2, Zfp423, Polr2c, Cngb1, Gins3, ENSMUSG00000110489, Gm45760, Got2,
Nae1, Ca7, Fhod1, Cyb5b, Nqo1, Wwp2, Ist1, Mtss2, Ddx19b, Wwox, Maf, Cmc2, Cenpn, Pkd1l2, Irf8, Fbxo31, ENSMUSG00000097812, Banp, Gm27011, Cdt1, Cpne7, 4732419C18Rik, Gm45866, Ccsap, 2310022B05Rik,
Disc1, Sipa1l2, Coa6, Pard3, Gm10722, Gm11168, Gm10720, Gm10719, Gm10717, Gm17535, Gm10715, Mir101c, Yap1, Gm45494, Amotl1, Vstm5, Fbxl12os, Gm48069, Zglp1, Tyk2, Ldlr, ENSMUSG00000097155, Glb1l2, Acad8, Thyn1,
Gm38346, Gm27240, Chek1, Msantd2, Gramd1b, Gm48710, Tbcel, Bcl9l, Mpzl2, Cep164, Cadm1, Gm40518, Mir34b, Mir34c, Npat, Atm, Hykk, Nrg4, Tmem266, Ptpn9, Neil1, Celf6, Gm5122, Map2k1, Tipin,
ENSMUSG00000095738, Snx1, B230323A14Rik, Myo1e, Adam10, Nedd4, Tmod3, Gsta4, Eef1a1, Cdc50a, Ibtk, ENSMUSG00000103715, Tbx18, Syncrip, Tbc1d2b, Gm2497, Gm29605, Plod2, B430319G15Rik, ENSMUSG00000100522, Rbp2, Mrps22, Faim, Cep63, Anapc13,
Amotl2, Srprb, Cdv3, Dnajc13, Gm37563, Cpne4, Mrpl3, Rpl29, Ifrd2, Gm16343, Sema3f, Usp4, Shisa5, Trex1, Nme6, ENSMUSG00000070282, Dhx30, Kif9, Klhl18, Cripto, Cmtm6, Gm33460, Plcd1, Scn11a, Myrip,
ENSMUSG00000082356, 5830454E08Rik, 1700020M21Rik, Ss18l2, Ano10, Gm47126, Syp, Plp2, Gpkow, Tfe3, Bcor, Timp1, Mcts1, Utp14a, Cd99l2, Mir2137, L1cam, Plxna3, Pls3, Maged1, Nap1l2, Zfp711, Nxt2, Huwe1, Ribc1,
Smc1a, Mageh1, 9530051G07Rik, Kctd12b, Spin2c, Nhs, Ap1s2, Gm15261, Asmt
